Estrogen-related receptor-alpha (ESRRA)
Therapeutic Target Database, successful target

Gene: ESRRA
Synonyms: Nuclear receptor subfamily 3 group B member 1; NR3B1; Estrogen-relatedreceptor, alpha; Estrogen-relatedreceptor alpha; Estrogen-related receptor alpha; Estrogen receptor-like 1; ESRL1; ERRalpha; ERR1; ERR-alpha
Class: Nuclear hormone receptor
Function: Can bind to the medium-chain acyl coenzyme A dehydrogenase (MCAD) response element NRRE-1 and may act as an important regulator of MCAD promoter. Binds to the C1 region of the lactoferrin gene promoter. Requires dimerization and the coactivator, PGC-1A, for full activity. The ERRalpha/PGC1alpha complex is a regulator of energy metabolism. Induces the expression of PERM1 in the skeletal muscle. Binds to an ERR-alpha response element (ERRE) containing a single consensus half-site, 5'-TNAAGGTCA-3'.

Drugs by highest clinical status
Approved: Rimexolone (modulator)
Phase 4: Pregnenolone (agonist)
Phase 3: D-5519 (modulator)
Phase 1/2: Dexamethasone palmitate (agonist)
Discontinued in Phase 2: RPR-106541 (agonist); Rofleponide (modulator)
Discontinued in Phase 1/2: AD-121 (modulator)
Discontinued in Phase 1: GW-250495 (agonist)
Terminated: PLD-177 (modulator); Steroid hormone conjugates (modulator)
Investigative: 7-bromo-6H-chromeno[4,3-b]quinoline-3,9-diol (inhibitor); chlordane (antagonist); TDT-044 (agonist); 7-ethyl-6H-chromeno[4,3-b]quinoline-3,9-diol (inhibitor); PMID17556356C1a (antagonist); 7-vinyl-6H-chromeno[4,3-b]quinoline-3,9-diol (inhibitor); NCX-1047 (modulator); 7-ethynyl-6H-chromeno[4,3-b]quinoline-3,9-diol (inhibitor); 7-chloro-6H-chromeno[4,3-b]quinoline-3,9-diol (inhibitor); toxaphene (antagonist); XCT790 (antagonist); 4-Chloro-2-(4-hydroxy-phenyl)-quinolin-6-ol (inhibitor); 4-Bromo-2-(4-hydroxy-phenyl)-quinolin-6-ol (inhibitor); 4-Ethynyl-2-(4-hydroxy-phenyl)-quinolin-6-ol (inhibitor); 4-Ethyl-2-(4-hydroxy-phenyl)-quinolin-6-ol (inhibitor); 2-(4-Hydroxy-phenyl)-4-vinyl-quinolin-6-ol (inhibitor); biochanin A (agonist); daidzein (agonist)
